Compounds and their targets, DrugCentral
Organism: Influenza A virus (strain A/Puerto Rico/8/1934 H1N1)

baloxavir marboxil: Polymerase acidic protein (PA; inhibitor; mechanism of action; pIC50 8.854; enzyme)
benzbromarone: Polymerase acidic protein (PA; pKd 4.32; enzyme)
kojic acid: Polymerase acidic protein (PA; pIC50 4.91; enzyme)
kojic acid: Polymerase acidic protein (PA; pIC50 4.91; unclassified)
oseltamivir: Neuraminidase (P03468; inhibitor; mechanism of action; pIC50 8.15; enzyme)
peramivir: Neuraminidase (P03468; inhibitor; mechanism of action; pIC50 8.85; enzyme)
rimantadine: Polymerase acidic protein (PA; pIC50 4.96; enzyme)
rimantadine: Polymerase acidic protein (PA; pIC50 4.96; unclassified)
trenbolone hexahydrobenzylcarbonate: Polymerase acidic protein (PA; pKd 4.04; enzyme)
zanamivir: Neuraminidase (P03468; inhibitor; mechanism of action; pIC50 9.3; enzyme)
